Organism: Mus musculus
Source: Gene Ontology annotations
Aspect: biological process
Evidence codes: IBA biological aspect of ancestor; IDA direct assay; IEA electronic annotation; IEP expression pattern; IMP mutant phenotype; ISO sequence orthology; ISS sequence or structural similarity

Genes annotated directly (30):
- Mir3099 (microRNA 3099): acts upstream of or within, IDA PMID:21466694
- Tesc (tescalcin): involved in, ISS; ISO
- Yap1 (yes-associated protein 1): acts upstream of or within, IDA PMID:21385842
- Aqp1 (aquaporin 1): involved in, ISS; IEA; ISO
- Tead1 (TEA domain family member 1): acts upstream of or within, IDA PMID:21385842
- Abca1 (ATP-binding cassette, sub-family A member 1): involved in, IDA PMID:19752193
- Rarg: acts upstream of or within, IDA PMID:2157970
- Rorb (RAR-related orphan receptor beta): involved in, ISS; ISO
- Aldh1a2 (aldehyde dehydrogenase family 1, subfamily A2): involved in, IEP PMID:18816858
- Cyp26a1 (cytochrome P450, family 26, subfamily a, polypeptide 1): involved in, IEP PMID:18816858
- Cyp26b1 (cytochrome P450, family 26, subfamily b, polypeptide 1): involved in, IEP PMID:18816858
- Rxrb (retinoid X receptor beta): involved in, IDA PMID:18922886
- Phc1 (polyhomeotic 1): acts upstream of or within, IDA PMID:8070621
- Hoxa1 (homeobox A1): acts upstream of or within, IDA PMID:23723417
- Osr1 (odd-skipped related transcription factor 1): involved in, IEP PMID:20171952
- Snw1 (SNW domain containing 1): involved in, IDA PMID:19934264; ISO
- Tead2 (TEA domain family member 2): acts upstream of or within, IDA PMID:21385842
- Tbx1 (T-box 1): involved in, IEP PMID:18816858
- Rhox13 (reproductive homeobox 13): acts upstream of or within, IDA (occurs in testis) PMID:22190708
- Sox9 (SRY (sex determining region Y)-box 9): acts upstream of or within, IDA (occurs in chondrocyte) PMID:19389355 | involved in, IEA
- Yes1 (YES proto-oncogene 1, Src family tyrosine kinase): acts upstream of or within, IDA PMID:21385842
- Brinp1: involved in, IDA PMID:20025061; IBA
- Meiosin (meiosis initiator): involved in, IMP PMID:32032549
- Stra8: involved in, IMP PMID:19301398; IMP PMID:32032549; IEA
- Pax2 (paired box 2): involved in, IEP PMID:20171952
- Brinp2: involved in, IDA PMID:20025061; IBA
- Brinp3: involved in, IDA PMID:20025061; IBA
- Atm (ataxia telangiectasia mutated): involved in, IMP PMID:20876357
- Hoxa2 (homeobox A2): acts upstream of or within, IDA PMID:23723417
- Creb1 (cAMP responsive element binding protein 1): involved in, IMP PMID:20876357

Genes annotated directly: involved in, IEA (17):
Ankk1, Ccl2, Col1a1, Drd2, Hand2, Klf4, Krt13, Lep, Myb, Ntrk3, Pck1, Rbfox2, Serpinf1, Slc6a4, Snrnp70, T, Tat

Genes annotated directly: involved in, IEA; ISO (10):
- Gsk3b (glycogen synthase kinase 3 beta)
- Rara
- Ptk7 (PTK7 protein tyrosine kinase 7)
- Ret (ret proto-oncogene)
- Ndufa13 (NADH:ubiquinone oxidoreductase subunit A13)
- Ptk6 (PTK6 protein tyrosine kinase 6)
- Twf2 (twinfilin actin binding protein 2)
- Ptk2b (PTK2 protein tyrosine kinase 2 beta)
- Htra2 (HtrA serine peptidase 2)
- Ltk (leukocyte tyrosine kinase)

Genes annotated directly: involved in, ISO (5):
Abl2 Add1 Epha3 Lyn Mef2c

GO term: cellular response to retinoic acid
Any process that results in a change in state or activity of a cell (in terms of movement, secretion, enzyme production, gene expression, etc.) as a result of a retinoic acid stimulus.
Identifier: GO:0071300
Synonyms: cellular response to vitamin A acid
Parent terms: is a response to retinoic acid; is a cellular response to lipid; is a cellular response to oxygen-containing compound
